# Pectus excavatum of inferior sternum

Organism: Homo sapiens
Source: Human Phenotype Ontology gene annotations

Pectus excavatum (defect of the chest wall characterized by depression of the sternum) affecting primarily the inferior region of the sternum.

Genes with this phenotype in their diseases (6):
- BRAF (B-Raf proto-oncogene, serine/threonine kinase): Noonan syndrome 1 (OMIM:163950)
- FBXO11 (F-box protein 11): intellectual developmental disorder with dysmorphic facies and behavioral abnormalities (OMIM:618089, 1/20)
- MAP2K1 (mitogen-activated protein kinase kinase 1): Noonan syndrome 1 (OMIM:163950)
- NF1 (neurofibromin 1): neurofibromatosis-Noonan syndrome (OMIM:601321)
- PTPN11 (protein tyrosine phosphatase non-receptor type 11): Noonan syndrome 1 (OMIM:163950)
- SOS1 (SOS Ras/Rac guanine nucleotide exchange factor 1): Noonan syndrome 4 (OMIM:610733)

Identifier: HP:0000915
Synonyms: Pectus excavatum inferiorly
Parent terms: is a Pectus excavatum
